Organism: Danio rerio
Source: Alliance of Genome Resources curated wild-type expression
Aspect: zebrafish anatomy

Genes expressed here (3):
- dre-mir-221 (microRNA 221): (Adult, RNA in situ) PMID:17711588
- mir34a (microRNA 34a): (Adult, RNA in situ) PMID:17711588
- mir219.1: (Larval:Day 5, RNA in situ) PMID:17711588

Structure: isthmic primary nucleus
Sensory trigeminal nucleus located in the most rostral position.  It lies immediately caudal to the secondary gustatory nucleus.
Identifier: ZFA:0000222
Synonyms: isthmic primary nuclei; isthmic primary sensory trigeminal nucleus
Parent terms: is a sensory trigeminal nucleus
